Organism: Homo sapiens
Source: Human Phenotype Ontology gene annotations

Genes with this phenotype in their diseases (55):
- LARS2 (leucyl-tRNA synthetase 2, mitochondrial): Perrault syndrome 4 (OMIM:615300, 17/17)
- MPZ (myelin protein zero): Charcot-Marie-Tooth disease type 2J (OMIM:607736)
- SLC30A9 (solute carrier family 30 member 9): psychomotor regression-oculomotor apraxia-movement disorder-nephropathy syndrome (OMIM:617595, 1/1)
- MT-ND1 (mitochondrially encoded NADH dehydrogenase 1): MELAS syndrome (OMIM:540000)
- SCD5 (stearoyl-CoA desaturase 5): hearing loss, autosomal dominant 79 (OMIM:619086, 19/19)
- GATA3 (GATA binding protein 3): Hypoparathyroidism-sensorineural deafness-renal disease syndrome (ORPHA:2237, obligate)
- TPRN (taperin): autosomal recessive nonsyndromic hearing loss 79 (OMIM:613307)
- DIAPH1 (diaphanous related formin 1): DIAPH1-related sensorineural hearing loss-thrombocytopenia syndrome (ORPHA:494444, very frequent)
- ARSG (arylsulfatase G): Usher syndrome, type 4 (OMIM:618144, 5/5)
- KMT2D (lysine methyltransferase 2D): choanal atresia-athelia-hypothyroidism-delayed puberty-short stature syndrome (OMIM:620186, 1/9)
- NUTM2B-AS1 (NUTM2B antisense RNA 1): Oculopharyngodistal myopathy (ORPHA:98897, occasional)
- ABCD3 (ATP binding cassette subfamily D member 3): Oculopharyngodistal myopathy (ORPHA:98897, occasional)
- MT-CO2 (mitochondrially encoded cytochrome c oxidase II): MELAS syndrome (OMIM:540000)
- IARS2 (isoleucyl-tRNA synthetase 2, mitochondrial): Cataract-growth hormone deficiency-sensory neuropathy-sensorineural hearing loss-skeletal dysplasia syndrome (ORPHA:436174, very frequent)
- MYH14 (myosin heavy chain 14): autosomal dominant nonsyndromic hearing loss 4A (OMIM:600652)
- MT-TC (mitochondrially encoded tRNA cysteine): MELAS syndrome (OMIM:540000)
- MCM2 (minichromosome maintenance complex component 2): autosomal dominant nonsyndromic hearing loss 70 (OMIM:616968, 8/8)
- ATP1A3 (ATPase Na+/K+ transporting subunit alpha 3): cerebellar ataxia-areflexia-pes cavus-optic atrophy-sensorineural hearing loss syndrome (OMIM:601338)
- FGF3 (fibroblast growth factor 3): Otodental syndrome (ORPHA:2791, very frequent)
- SYNE4 (spectrin repeat containing nuclear envelope family member 4): autosomal recessive nonsyndromic hearing loss 76 (OMIM:615540, 6/6)
- MT-ND5 (mitochondrially encoded NADH dehydrogenase 5): MELAS syndrome (OMIM:540000)
- MT-TV (mitochondrially encoded tRNA valine): MELAS syndrome (OMIM:540000)
- P2RX2 (purinergic receptor P2X 2): autosomal dominant nonsyndromic hearing loss 41 (OMIM:608224)
- MT-TS1 (mitochondrially encoded tRNA serine 1 (UCN)): MELAS syndrome (OMIM:540000)
- POU3F4 (POU class 3 homeobox 4): X-linked mixed hearing loss with perilymphatic gusher (OMIM:304400)
- MYO3A (myosin IIIA): autosomal recessive nonsyndromic hearing loss 30 (OMIM:607101)
- MT-CO1 (mitochondrially encoded cytochrome c oxidase I): MELAS syndrome (OMIM:540000)
- MYO6 (myosin VI): autosomal dominant nonsyndromic hearing loss 22 (OMIM:606346)
- MT-ND6 (mitochondrially encoded NADH dehydrogenase 6): MELAS syndrome (OMIM:540000)
- RILPL1 (Rab interacting lysosomal protein like 1): Oculopharyngodistal myopathy (ORPHA:98897, occasional)
- ALMS1 (ALMS1 centrosome and basal body associated protein): Alström syndrome (ORPHA:64, very frequent); Alstrom syndrome (OMIM:203800)
- GSDME (gasdermin E): autosomal dominant nonsyndromic hearing loss 5 (OMIM:600994)
- MT-TL1 (mitochondrially encoded tRNA leucine 1 (UUA/G)): MELAS syndrome (OMIM:540000)
- MT-CO3 (mitochondrially encoded cytochrome c oxidase III): MELAS syndrome (OMIM:540000)
- MT-TL2 (mitochondrially encoded tRNA leucine 2 (CUN)): MELAS syndrome (OMIM:540000)
- TIMM8A (translocase of inner mitochondrial membrane 8A): deafness dystonia syndrome (OMIM:304700)
- MT-TF (mitochondrially encoded tRNA phenylalanine): MELAS syndrome (OMIM:540000)
- NOTCH2NLC (notch 2 N-terminal like C): Oculopharyngodistal myopathy (ORPHA:98897, occasional)
- MPZL2 (myelin protein zero like 2): hearing loss, autosomal recessive 111 (OMIM:618145)
- GFER (growth factor, augmenter of liver regeneration): Congenital cataract-progressive muscular hypotonia-hearing loss-developmental delay syndrome (ORPHA:330054, frequent)
- MT-TS2 (mitochondrially encoded tRNA serine 2 (AGU/C)): MELAS syndrome (OMIM:540000)
- OPA1 (OPA1 mitochondrial dynamin like GTPase): optic atrophy with or without deafness, ophthalmoplegia, myopathy, ataxia, and neuropathy (OMIM:125250)
- MT-TW (mitochondrially encoded tRNA tryptophan): MELAS syndrome (OMIM:540000)
- NLRP3 (NLR family pyrin domain containing 3): Muckle-Wells syndrome (ORPHA:575, very frequent); Muckle-Wells syndrome (OMIM:191900, 2/2); CINCA syndrome (OMIM:607115, 1/3)
- MT-TK (mitochondrially encoded tRNA lysine): MELAS syndrome (OMIM:540000)
- MT-TH (mitochondrially encoded tRNA histidine): MELAS syndrome (OMIM:540000)
- LRP12 (LDL receptor related protein 12): Oculopharyngodistal myopathy (ORPHA:98897, occasional)
- GIPC1 (GIPC PDZ domain containing family member 1): Oculopharyngodistal myopathy (ORPHA:98897, occasional)
- MT-TQ (mitochondrially encoded tRNA glutamine): MELAS syndrome (OMIM:540000)
- MIR96 (microRNA 96): autosomal dominant nonsyndromic hearing loss 50 (OMIM:613074)
- GRXCR1 (glutaredoxin and cysteine rich domain containing 1): autosomal recessive nonsyndromic hearing loss 25 (OMIM:613285, 3/10)
- ACTG1 (actin gamma 1): autosomal dominant nonsyndromic hearing loss 20 (OMIM:604717)
- NDUFA1 (NADH:ubiquinone oxidoreductase subunit A1): mitochondrial complex I deficiency, nuclear type 12 (OMIM:301020, 1/3)
- WFS1 (wolframin ER transmembrane glycoprotein): autosomal dominant nonsyndromic hearing loss 6 (OMIM:600965)
- MT-CYB (mitochondrially encoded cytochrome b): MELAS syndrome (OMIM:540000)

Phenotype: Progressive sensorineural hearing impairment
A progressive form of sensorineural hearing impairment.
Identifier: HP:0000408
Synonyms: Bilateral progressive sensorineural hearing loss; Hearing loss, progressive sensorineural; Hearing loss, sensorineural, bilateral, progressive; Hearing loss, sensorineural, progressive; Progressive bilateral sensorineural hearing loss; Sensorineural hearing loss, progressive
Parent terms: is a Sensorineural hearing impairment; is a Progressive hearing impairment
